PD232204
Homo sapiens, Probes & Drugs

Targets (9):
- MAPT (microtubule associated protein tau): biochemical pActivity 4.5
- HPGD (15-hydroxyprostaglandin dehydrogenase): biochemical pActivity 4.4
- HSD17B10 (hydroxysteroid 17-beta dehydrogenase 10): biochemical pActivity 4.8
- CYP2C9 (cytochrome P450 family 2 subfamily C member 9): biochemical pActivity 7.45
- CYP2C19 (cytochrome P450 family 2 subfamily C member 19): biochemical pActivity 5.15
- CYP1A2 (cytochrome P450 family 1 subfamily A member 2): biochemical pActivity 4.7
- FFP: biochemical pActivity 4.4
- FBXO3 (F-box protein 3): biochemical pActivity 4.5
- ALDH1A1 (aldehyde dehydrogenase 1 family member A1): biochemical pActivity 4.55
